Phenotype: Increased mean corpuscular volume
Species: Homo sapiens
Database: Human Phenotype Ontology gene annotations
Description: Larger than normal size of erythrocytes.
Identifier: HP:0005518
Synonyms: Erythrocyte macrocytosis; Increased MCV
Parent terms: is a Abnormal mean corpuscular volume

Genes with this phenotype in their diseases (55):
- MTRR (5-methyltetrahydrofolate-homocysteine methyltransferase reductase): Methylcobalamin deficiency type cblE (ORPHA:2169, frequent)
- RPL9 (ribosomal protein L9): Diamond-Blackfan anemia (ORPHA:124, frequent)
- RPL26 (ribosomal protein L26): Diamond-Blackfan anemia (ORPHA:124, frequent)
- MMADHC (metabolism of cobalamin associated D): methylmalonic aciduria and homocystinuria type cblD (OMIM:277410, 2/2); Homocystinuria-megaloblastic anemia cblD type (OMIM:620952, 2/2)
- LARS2 (leucyl-tRNA synthetase 2, mitochondrial): hydrops-lactic acidosis-sideroblastic anemia-multisystemic failure syndrome (OMIM:617021, 1/1)
- POT1 (protection of telomeres 1): pulmonary fibrosis and/or bone marrow failure syndrome, telomere-related, 8 (OMIM:620367, 1/1)
- RPL31 (ribosomal protein L31): Diamond-Blackfan anemia (ORPHA:124, frequent)
- RPS24 (ribosomal protein S24): Diamond-Blackfan anemia 3 (OMIM:610629); Diamond-Blackfan anemia (ORPHA:124, frequent)
- RPL11 (ribosomal protein L11): Diamond-Blackfan anemia 7 (OMIM:612562); Diamond-Blackfan anemia (ORPHA:124, frequent)
- RHAG (Rh associated glycoprotein): overhydrated hereditary stomatocytosis (OMIM:185000, 1/4)
- TERT (telomerase reverse transcriptase): dyskeratosis congenita, autosomal dominant 1 (OMIM:127550, 11/12)
- TERC (telomerase RNA component): dyskeratosis congenita, autosomal dominant 1 (OMIM:127550, 11/12)
- DHFR (dihydrofolate reductase): constitutional megaloblastic anemia with severe neurologic disease (OMIM:613839, 3/3)
- SBDS (SBDS ribosome maturation factor): Shwachman-Diamond syndrome (ORPHA:811, frequent)
- DUT (deoxyuridine triphosphatase): bone marrow failure and diabetes mellitus syndrome (OMIM:620044, 2/4)
- RPL17 (ribosomal protein L17): Diamond-Blackfan anemia 22 (OMIM:621262, 2/2)
- RACGAP1 (Rac GTPase activating protein 1): Congenital dyserythropoietic anemia type III (ORPHA:98870, frequent)
- RPL27 (ribosomal protein L27): Diamond-Blackfan anemia (ORPHA:124, frequent)
- RPS7 (ribosomal protein S7): Diamond-Blackfan anemia 8 (OMIM:612563, 1/1); Diamond-Blackfan anemia (ORPHA:124, frequent)
- RPS19 (ribosomal protein S19): Diamond-Blackfan anemia 1 (OMIM:105650, 8/9); Diamond-Blackfan anemia (ORPHA:124, frequent)
- RPS28 (ribosomal protein S28): Diamond-Blackfan anemia (ORPHA:124, frequent)
- SAMD9L (sterile alpha motif domain containing 9 like): Monosomy 7 Myelodysplasia and Leukemia Syndrome 1 (OMIM:252270)
- TSR2 (TSR2 ribosome maturation factor): Diamond-Blackfan anemia (ORPHA:124, frequent); Diamond-Blackfan anemia 14 with mandibulofacial dysostosis (OMIM:300946, 2/2)
- ABCB6 (ATP binding cassette subfamily B member 6 (LAN blood group)): Familial pseudohyperkalemia (ORPHA:90044, occasional)
- EFL1 (elongation factor like GTPase 1): Shwachman-Diamond syndrome (ORPHA:811, frequent)
- RPL5 (ribosomal protein L5): Diamond-Blackfan anemia 6 (OMIM:612561); Diamond-Blackfan anemia (ORPHA:124, frequent)
- ADA2 (adenosine deaminase 2): Diamond-Blackfan anemia (ORPHA:124, frequent)
- RPS20 (ribosomal protein S20): Diamond-Blackfan anemia (ORPHA:124, frequent)
- HEATR3 (HEAT repeat containing 3): Diamond-Blackfan anemia (ORPHA:124, frequent)
- RPL18 (ribosomal protein L18): Diamond-Blackfan anemia (ORPHA:124, frequent)
- RPS29 (ribosomal protein S29): Diamond-Blackfan anemia (ORPHA:124, frequent)
- CBLIF (cobalamin binding intrinsic factor): hereditary intrinsic factor deficiency (OMIM:261000)
- RPL15 (ribosomal protein L15): Diamond-Blackfan anemia (ORPHA:124, frequent)
- FAAP100 (FA core complex associated protein 100): Fanconi anemia complementation group X (OMIM:621258, 1/1)
- KCNN4 (potassium calcium-activated channel subfamily N member 4): dehydrated hereditary stomatocytosis 2 (OMIM:616689, 1/4); Dehydrated hereditary stomatocytosis (ORPHA:3202, occasional)
- MDM4 (MDM4 regulator of p53): bone marrow failure syndrome 6 (OMIM:618849, 2/4)
- RPS10 (ribosomal protein S10): Diamond-Blackfan anemia (ORPHA:124, frequent)
- RPS15A (ribosomal protein S15a): Diamond-Blackfan anemia (ORPHA:124, frequent)
- DNAJC21 (DnaJ heat shock protein family (Hsp40) member C21): bone marrow failure syndrome 3 (OMIM:617052, 1/4); Shwachman-Diamond syndrome (ORPHA:811, frequent)
- SLC4A1 (solute carrier family 4 member 1 (Diego blood group)): Southeast Asian ovalocytosis (ORPHA:98868, occasional); Dehydrated hereditary stomatocytosis (ORPHA:3202, occasional)
- LIG1 (DNA ligase 1): immunodeficiency 96 (OMIM:619774, 5/5)
- RPS17 (ribosomal protein S17): Diamond-Blackfan anemia (ORPHA:124, frequent)
- RPL8 (ribosomal protein L8): Diamond-Blackfan anemia (ORPHA:124, frequent)
- GATA1 (GATA binding protein 1): Diamond-Blackfan anemia (ORPHA:124, frequent)
- RPS27 (ribosomal protein S27): Diamond-Blackfan anemia (ORPHA:124, frequent)
- ANKRD11 (ankyrin repeat domain 11): 16q24.3 microdeletion syndrome (ORPHA:261250, occasional)
- KIF23 (kinesin family member 23): Congenital dyserythropoietic anemia type III (ORPHA:98870, frequent)
- RPL35A (ribosomal protein L35a): Diamond-Blackfan anemia (ORPHA:124, frequent)
- SAMD9 (sterile alpha motif domain containing 9): monosomy 7 myelodysplasia and leukemia syndrome 2 (OMIM:619041)
- PIEZO1 (piezo type mechanosensitive ion channel component 1 (Er blood group)): Dehydrated hereditary stomatocytosis (ORPHA:3202, occasional)
- TINF2 (TERF1 interacting nuclear factor 2): dyskeratosis congenita, autosomal dominant 1 (OMIM:127550, 11/12)
- HBB (hemoglobin subunit beta): Sickle cell anemia (ORPHA:232, very rare)
- RPS26 (ribosomal protein S26): Diamond-Blackfan anemia (ORPHA:124, frequent)
- ETV6 (ETS variant transcription factor 6): thrombocytopenia 5 (OMIM:616216, 10/10)
- RPL35 (ribosomal protein L35): Diamond-Blackfan anemia (ORPHA:124, frequent)
